Therapeutic Target Database, successful target

Drugs by highest clinical status
Approved: Nedosiran

EC number: EC 1.1.1.27
Class: mRNA target
Synonyms: LDH-A; Cell proliferation-inducing gene 19 protein; LDH muscle subunit; LDH-M; Renal carcinoma antigen NY-REN-59
Gene: LDHA
Target: LDHA messenger RNA (LDHA mRNA)
